# Signaling by SCF-KIT

Organism: Homo sapiens
Source: miEAA, miRPathDB Reactome mature

microRNAs (28):
- hsa-let-7a-5p
- hsa-miR-1178-3p
- hsa-miR-126-3p
- hsa-miR-1268a
- hsa-miR-1268b
- hsa-miR-143-3p
- hsa-miR-146a-5p
- hsa-miR-155-5p
- hsa-miR-19a-3p
- hsa-miR-203a-3p
- hsa-miR-218-1-3p
- hsa-miR-221-3p
- hsa-miR-222-3p
- hsa-miR-223-3p
- hsa-miR-224-5p
- hsa-miR-23b-3p
- hsa-miR-27a-3p
- hsa-miR-29b-1-5p
- hsa-miR-323a-3p
- hsa-miR-433-3p
- hsa-miR-4632-3p
- hsa-miR-4643
- hsa-miR-466
- hsa-miR-4731-3p
- hsa-miR-4789-3p
- hsa-miR-4801
- hsa-miR-585-3p
- hsa-miR-892b
